# extracellular matrix protein binding (GO:1990430)

Organism: Mus musculus
Source: miEAA, GO Annotations indirect mature

microRNAs (17):
mmu-miR-1190, mmu-miR-15a-5p, mmu-miR-15b-5p, mmu-miR-16-5p, mmu-miR-17-5p, mmu-miR-1906, mmu-miR-1907, mmu-miR-195a-5p, mmu-miR-1968-5p, mmu-miR-214-3p, mmu-miR-322-5p, mmu-miR-425-5p, mmu-miR-497a-5p, mmu-miR-758-3p, mmu-miR-761, mmu-miR-7b-5p, mmu-miR-883a-5p
